Structure: posterior dorsal histoblast nest abdominal
Species: Drosophila melanogaster
Database: Alliance of Genome Resources curated wild-type expression
Description: Bilaterally-paired histoblast nest found in the epidermis of abdominal segments 1-7. This nest is found in a posterior dorsal position and contains approximately 6 cells.
Identifier: FBbt:00001809
Parent terms: is a dorsal histoblast nest abdominal
Child terms with annotated genes: posterior dorsal histoblast nest abdominal 6 (1); posterior dorsal histoblast nest abdominal 7 (1)

Genes expressed here (2):
- wg (wingless): (pupal stage, immunohistochemistry) PMID:21690416
- en (engrailed): (third instar larval stage, in situ reporter) PMID:9187141

Further genes annotated to more specific terms (1):
- esg (escargot)
